# Decreased CD69 upregulation upon TCR activation

Organism: Homo sapiens
Source: Human Phenotype Ontology gene annotations

Reduced or impaired upregulation of CD69 on T cells after activation via the T cell receptor (TCR).

Genes with this phenotype in their diseases (1):
- MAGT1 (magnesium transporter 1): X-linked immunodeficiency with magnesium defect, Epstein-Barr virus infection and neoplasia (OMIM:300853, 2/2)

Identifier: HP:0031268
Parent terms: is a Abnormal CD69 upregulation upon TCR activation
